DNAK
Escherichia coli K-12, Enrichr library PPI Hub Proteins

Set type: proteins that physically interact with the named protein or belong to its complex
Resource: http://amp.pharm.mssm.edu/X2K

Genes (370):
accB, accA, accC, accD, adhP, aidB, alaS, aldB, alsB, ampC, aphA, araF, ybcF, helD, aroG, asd, asnB, aspA, atpH, betA, bioB, caiC, murC, cbpA, cheB,
cheR, cho, clpB, clpP, clpX, copA, cueO, cynS, cyoA, cysP, dcuD, ddlA, degP, deoR, dicA, dicC, dinD, dnaC, dnaE, dnaJ, dppF, dsbG, eno, entA, entB,
eutC, eutP, fabB, fabF, fbaA, fbaB, fdhF, fdrA, fepB, fepC, fixA, fixB, fkpB, flgF, flgM, flhD, fliC, fliH, fliJ, fliK, flxA, folC, folD, cra, ftsA,
ftsZ, fumC, gadA, gadB, galM, gapA, gatD, gatR, gatY, glnK, glnQ, gloA, prs, gltL, greA, groL, groS, grpE, grxA, gyrA, gyrB, hcaC, hfq, hinT, hisA,
hisC, rfaD, hofB, holA, holC, HRCA, hrpB, hscA, hslR, hslU, htpG, hupA, hupB, hyaF, ihfA, infB, intB, iscU, ispA, ispH, kdsB, lacA, dld, leuA, leuC,
leuD, fis, lipA, lon, malZ, cpsG, ecpB, mazE, menF, metK, metN, metQ, mhpF, miaB, mlaC, mlaF, mliC, mmuM, moeB, mog, mpaA, mreB, mtn, murE, mutL,
mutY, maa, nadC, nagB, napD, narQ, ndk, nfrA, iscS, nfsA, nikD, nikE, nlpA, nrdB, nrdH, nth, nudB, nuoE, paaB, panC, pdxB, pdxK, pepB, pepD, phoA,
ppa, ppiB, PPNK, pqqL, prfA, priB, pgk, proS, purC, putA, pykA, pykF, pyrH, qorA, queA, queC, racR, yfjF, ravA, rbsB, rcsA, rcsB, rcsF, recJ, relB,
rhlB, rhsC, rhsE, tsaC, rimO, rne, rng, rnpA, rpe, rph, rplA, rplB, rplC, rplD, rplE, rplF, rplI, rplJ, rplK, rplS, rplY, rpmG, rpoA, rpoC, rpoD,
rpoH, rpoN, rpoZ, rpsA, rpsB, rpsF, rpsP, rsgA, rsmD, rtcR, rutA, rutC, ruvB, sapA, sbp, sdiA, secA, serC, sgbE, caiD, speD, srlR, ssb, sspA, sspB,
ssuB, surA, clpA, tdcG, tesB, thiB, thiG, thrS, aes, holE, tnaA, tpiA, treF, treR, trmB, trpE, trxC, tufA, tyrS, ubiB, ubiG, ugpB, ulaB, ulaR, ushA,
uspF, uspG, uvrA, uxaC, vsr, wbbJ, wcaM, rffM, xisE, luxS, xylG, yagE, yagJ, yagK, yagL, yagP, paoD, paoC, paoB, yahE, yahF, yahJ, yajD, ybaE, ybaK,
ybaP, ybaZ, ybbA, ybdD, hcxA, ybdR, pxpA, ybgP, ybhB, ybiA, cecR, ldtB, efeB, efeO, trhO, dhaM, pliG, ycgL, ycgR, ycgZ, insZ, yciH, ydaY, ydbA, ydcK,
ydcR, yneO, ydfJ, ydfX, ydhQ, ydhR, ydiZ, ydjA, ydjF, ydjJ, msrC, yedF, yedN, msrP, cbtA, yehK, yejF, prmB, yfcD, abpB, cas1, ygcP, ygdG, ygeP, yghA,
yghR, yhdH, yhdN, yhhX, yhjR, yibA, yicC, yidA, yidF, yihM, fabY, yjcF, rdcA, tsaE, yjjI, ynaK, yoeA, yqaB, yraN, zwf
